phosphatidylinositol-4,5-bisphosphate 5-phosphatase activity
Danio rerio, ZFIN single-gene phenotypes, by affected structure or process

Catalysis of the reaction: 1-phosphatidyl-1D-myo-inositol 4,5-bisphosphate + H2O = 1-phosphatidyl-1D-myo-inositol 4-phosphate + phosphate.

Identifier: GO:0004439
Synonyms: PI(4,5)P2 5-phosphatase activity
Parent terms: is a phosphatidylinositol phosphate 5-phosphatase activity; is a phosphatidylinositol-4,5-bisphosphate phosphatase activity
Aspect: molecular function

Genes whose perturbation gives this phenotype (1):
- ocrl (OCRL inositol polyphosphate-5-phosphatase): (decreased occurrence) ocrl<umc5Tg/umc5Tg> ZDB-PUB-120111-6
